Organism: Homo sapiens
Source: CellMarker 2.0
Tissue: Kidney
Condition: normal

Marker genes (17):
- ABCC4 (ATP binding cassette subfamily C member 4 (PEL blood group)): experiment (PMID 35032430)
- ALDOB (aldolase, fructose-bisphosphate B): experiment (PMID 31110316, 31604275, 33936064, 34687145)
- CUBN (cubilin): experiment (PMID 32669324, 33936064, 34795664)
- DCXR (dicarbonyl and L-xylulose reductase): experiment (PMID 32754283)
- EPCAM (epithelial cell adhesion molecule): experiment (PMID 35032430)
- Intestinal Alkaline Phosphatase: experiment (PMID 9263997)
- ITK (IL2 inducible T cell kinase): reported as EMT; experiment (PMID 27420561)
- KRT18 (keratin 18): experiment (PMID 35032430)
- LRP2 (LDL receptor related protein 2): experiment (PMID 35213222)
- MMRN1 (multimerin 1): reported as ECM; experiment (PMID 27420561)
- PDZK1IP1 (PDZK1 interacting protein 1): experiment (PMID 34687145)
- SLC13A1 (solute carrier family 13 member 1): experiment (PMID 33936064)
- SLC22A5 (solute carrier family 22 member 5): experiment (PMID 35032430)
- SLC22A8 (solute carrier family 22 member 8): experiment (PMID 31604275)
- SLC5A12 (solute carrier family 5 member 12): experiment (PMID 35422041)
- SLC9A3 (solute carrier family 9 member A3): reported as NHE3; experiment (PMID 32918942)
- Villin-1: experiment (PMID 32918942)

Cell type: Proximal tubular cell, Kidney
Papers: Immunodissection of the human proximal nephron: flow sorting of S1S2S3, S1S2 and S3 proximal tubular cells. Kidney international 1997 (PMID 9263997) | Class I HDACs specifically regulate E-cadherin expression in human renal epithelial cells. Journal of cellular and molecular medicine 2016 (PMID 27420561) | Tubular cell and keratinocyte single-cell transcriptomics applied to lupus nephritis reveal type I IFN and fibrosis relevant pathways. Nature immunology 2019 (PMID 31110316) | Spatiotemporal immune zonation of the human kidney. Science (New York, N.Y.) 2019 (PMID 31604275) | Harnessing Expressed Single Nucleotide Variation and Single Cell RNA Sequencing To Define Immune Cell Chimerism in the Rejecting Kidney Transplant. Journal of the American Society of Nephrology : JASN 2020 (PMID 32669324) | Single-cell analysis reveals immune landscape in kidneys of patients with chronic transplant rejection. Theranostics 2020 (PMID 32754283) | Kidney Int. Kidney international 2020 (PMID 32918942) | A Partial Picture of the Single-Cell Transcriptomics of Human IgA Nephropathy. Frontiers in immunology 2021 (PMID 33936064)
